Organism: Candida albicans SC5314
Source: Candida Genome Database phenotype annotations

Genes whose perturbation gives this phenotype (1):
- RAD9 (chromatin-binding protein): null, homozygous diploid, classical genetics PMID:17182857

Phenotype: chemical compound accumulation: normal (hydroxyurea)
Parent terms: is a chemical compound accumulation: normal
